Organism: Xenopus laevis
Source: Gene Ontology annotations
Aspect: molecular function
Evidence codes: IEA electronic annotation

Genes annotated directly (2):
- cryl1.L (crystallin lambda 1 L homeolog): enables, IEA
- cryl1.S (crystallin lambda 1 S homeolog): enables, IEA

GO term: L-gulonate 3-dehydrogenase activity
Catalysis of the reaction: L-gulonate + NAD+ = 3-dehydro-L-gulonate + H+ + NADH.
Identifier: GO:0050104
Parent terms: is a oxidoreductase activity, acting on the CH-OH group of donors, NAD or NADP as acceptor
